Organism: Homo sapiens
Source: Human Phenotype Ontology gene annotations

Genes with this phenotype in their diseases (4):
- EHHADH (enoyl-CoA hydratase and 3-hydroxyacyl CoA dehydrogenase): Primary Fanconi renotubular syndrome (ORPHA:3337, very frequent)
- GATM (glycine amidinotransferase): Primary Fanconi renotubular syndrome (ORPHA:3337, very frequent)
- NDUFAF6 (NADH:ubiquinone oxidoreductase complex assembly factor 6): Primary Fanconi renotubular syndrome (ORPHA:3337, very frequent)
- SLC34A1 (solute carrier family 34 member 1): Primary Fanconi renotubular syndrome (ORPHA:3337, very frequent)

Further genes annotated to more specific terms (151):
MCEE, CBLIF, SLC13A3, MRPL39, ETFA, BCS1L, OXCT1, BCKDHA, SLC25A21, MT-TV, MMAA, MT-ATP6, ACAD8, NADK2, ALDH4A1, FOCAD, PAH, BOLA3, SLC52A1, MMADHC, PCK2, COX18, LMBRD1, TCN2, ECHS1,
BTD, MCCC2, IARS2, NDUFB10, ACADS, SLC25A1, MCCC1, MT-TL1, MLYCD, ACSF3, HMGCS2, OXGR1, SLC52A2, MT-ND5, ALK, SUCLG1, UROC1, MRPS2, HPD, UROS, FTCD, MMACHC, TFAM, ABCB7, MT-TK,
FBXL4, PPOX, GRHPR, MT-TW, LDHD, SFXN4, POLG, THAP11, L2HGDH, UPB1, HGD, PET117, HCFC1, HACE1, MPC1, LIN28B, ABCD4, SLC25A19, SCO1, SLC22A5, MT-ND6, ALDH6A1, CPT2, FDFT1, MT-ND3,
DHTKD1, ETFB, MYCN, PHOX2B, CA5A, KYNU, ATP6V1B1, MMUT, PCK1, COX16, ETHE1, HLCS, ACADM, HMGCL, IDH2, PEX1, TRMU, CPT1A, COQ4, KIF1B, ALDH5A1, PEX14, SLC25A4, PCCA, AGXT,
LMO1, TEFM, NDUFA9, HOGA1, MMAB, NFS1, PDP1, CPOX, SLC26A1, SDHD, CD320, LYRM4, SLC18A2, DDC, SLC25A20, ATPAF2, ACADSB, RET, TMEM126B, TAT, ACADVL, SCO2, GATA1, SUGCT, ALAD,
MVK, SLC6A19, HMBS, NFU1, ACAD9, LIPT1, IDH1, POLRMT, MT-ND1, IVD, PRDX1, GCDH, MT-ND4, HADH, FH, ETFDH, HSPD1, D2HGDH, LETM1, MT-ND2, SUCLA2, MPV17, NDUFS4, TAMM41, PCCB,
FLAD1

Phenotype: Abnormal urine pH
A deviation of urine pH from the normal range of 4.5 to 7.8.
Identifier: HP:0032943
Parent terms: is a Abnormality of urine homeostasis
Child terms with annotated genes: Aciduria (151); Alkaline urine (1)
